Organism: Caenorhabditis elegans
Source: WormBase anatomy annotations

Genes expressed here (5):
- hcp-3 (Histone H3-like centromeric protein hcp-3): uncertain, WBPaper00005281
- egl-18 (Putative transcription factor egl-18): WBPaper00004833 | enriched, WBPaper00061340
- nhr-2 (Nuclear hormone receptor family member nhr-2): uncertain, WBPaper00002779
- elt-6 (Transcription factor elt-6): WBPaper00040986; WBPaper00004833
- ceh-21 (Homeobox protein ceh-21): WBPaper00040986 | enriched, WBPaper00061340

Genes expressed here: WBPaper00040986 (5):
- cdc-5L (Cell division cycle 5-like protein)
- ceh-41 (Homeobox domain-containing protein)
- F21D5.9 (C2H2-type domain-containing protein)
- lin-26 (Transcription factor lin-26)
- zip-8 (bZIP transcription factor 8)

Genes expressed here: enriched, WBPaper00061340 (298):
agr-1, AH9.3, air-1, air-2, apr-1, ari-1.4, asp-4, ast-1, bath-38, bmk-1, brd-1, bud-13, C03A7.2, C04A11.2, C05C12.1, C06E7.4, C08F1.10, C09G4.4, C09G5.7, C10A4.3, C13F10.5, C13F10.6, C17C3.5, C17G1.5, C27A7.5,
C40A11.4, C42D4.18, C43D7.8, C48D1.1, C50B6.3, C50F2.2, C50F4.6, cank-26, capg-2, cav-1, cca-1, cdh-12, cdk-1, cdl-1, cdt-1, cec-5, ced-4, ceh-32, ces-2, cest-34, citk-1, citk-2, cks-1, clc-9, coh-4,
cpf-1, crb-1, crim-1, ctf-18, ctf-8, cutl-29, cyb-1, cyb-3, D2023.6, daf-19, dex-1, div-1, dlc-3, dlc-4, dnsn-1, dog-1, dscc-1, dsh-2, dyf-7, E01G4.5, E01G6.2, E02C12.11, ect-2, efl-1, efl-3,
egl-1, egl-43, elof-1, enee-1, erh-2, F01D4.5, F19B10.13, F21D9.11, F22E5.20, F26A1.1, F26F4.8, F33H2.3, F37A4.2, F44E5.4, F44E5.5, F45E4.6, F46H5.3, F47B10.9, F53H1.4, F54E12.2, F54E7.9, F55C9.15, F58A4.6, F58D2.2, F58D2.4,
F58D2.5, fan-1, far-7, fbxa-23, fbxb-10, fbxb-100, fbxb-111, fbxb-18, fbxb-37, fbxb-41, fbxb-42, fbxb-43, fbxb-44, fbxb-45, fbxb-70, fbxb-76, fbxb-93, fbxc-19, fbxc-44, fbxl-2, frm-2, frm-4, fzy-1, gcna-1, gex-2,
gip-2, gmn-1, gnrr-6, gpr-2, gsp-4, gtl-1, hcp-2, hil-2, hil-3, his-24, his-60, hlh-3, hmg-1.1, hmg-6, hrpa-1, hsp-16.2, hsp-16.41, hsp-70, htz-1, icp-1, igcm-4, inft-2, ins-11, ins-2, ins-3,
isw-1, JC8.4, K01A2.10, K04F10.2, K06A5.2, K08F4.3, K10D6.4, kbp-2, kin-10, kle-2, klp-19, knl-2, knl-3, lelo-3, let-504, lin-17, lipl-7, lnp-1, lsm-5, M01F1.4, M03B6.4, mcm-4, mcm-7, mdf-2, mdss-1,
mdt-18, mdt-30, mec-12, mec-15, mes-4, mig-13, mig-21, mis-12, mix-1, mom-4, mom-5, mrp-6, mrps-14, nep-10, nop-1, npp-16, orc-1, orc-3, pafo-1, pcaf-1, pcn-1, pen-2, pif-1, plk-1, pold-2,
polk-1, pptr-2, pri-1, pri-2, rabr-1, rae-1, ran-1, rba-1, rcor-1, rege-1, rfc-3, rmh-2, rpn-11, rsa-2, sap-49, sas-5, sas-7, sdz-10, sdz-4, sdz-9, set-1, sgo-1, shc-2, skpt-1, skr-16,
skr-19, sma-4, smc-4, smrn-1, smu-1, smu-2, snpc-1.1, snu-66, soem-1, spd-2, spdl-1, spe-57, spig-12, srh-201, srh-271, sri-57, sss-1, str-81, sup-35, swd-2.2, sws-1, swsn-2.2, swsn-9, sym-4, sysm-1,
T05B4.13, T05H4.11, T10E9.2, T16A1.10, T16A1.2, taf-6.1, tbb-4, tim-1, tofu-6, top-2, tpxl-1, ttc-5, tyr-1, ugt-50, unc-129, unc-75, unc-83, unc-84, vab-3, wapl-1, Y17D7C.6, Y23H5A.2, Y27F2A.8, Y37E11AL.3, Y37E11AM.2,
Y37E3.30, Y39G10AR.9, Y39G8B.2, Y41D4A.3, Y45G5AM.7, Y47D3A.1, Y47G6A.31, Y50E8A.5, Y54E2A.10, Y57G11C.46, Y57G11C.51, Y69A2AR.28, Y75B8A.18, Y94H6A.3, ZC21.10, zhit-1, ZK1248.19, ZK484.6, ZK792.4, ZK930.6, ZK973.11, ztf-11, zyg-1

Structure: ABalapppap
embryonic cell
Identifier: WBbt:0006015
Parent terms: is a embryonic cell
